Organism: Mus musculus
Source: TargetScan Mouse
Method: predicted from conserved seed matches in 3' UTRs; 8mer sites are usually the strongest, then 7mer-m8 and 7mer-A1

Predicted targets whose best site is 7mer-1a (8):
Arhgef12, Bmpr2, Camta1, Cep85, Nxf1, Rmnd5a, Trib1, Zbtb7a

Predicted targets whose best site is 7mer-m8 (24):
Adcy1, Ago2, Cdyl2, Cyp26b1, Etv3, Fzd5, Fzd8, Gria4, Hoxa1, Icmt, Insm1, Kdm6b, Mbnl1, Mtmr3, Mtor, Ppp3ca, Raver2, Rsbn1l, Setd1b, Slc44a1, Smarca5, Trib2, Trim71, Zzef1

Predicted targets whose best site is 8mer (20):
Seh1l, Epdr1, Thap2, Taok1, Ap1ar, Lrrc8b, Nox4, Kbtbd8, Ctdspl, Baz2a, Igf1r, Zkscan16, Ntrk3, Fgfr3, Sim1, Hoxa3, Ttc39a, Hs3st2, Pura, Hs3st3b1

microRNA family: miR-99-5p/100-5p
